p2x7
Homo sapiens, Harmonizome dataset GeneRIF Biological Term Annotations

Set type: biological term
Association: gene-biological term associations from literature-supported statements describing functions of genes
Measurement: association by literature curation

Genes (43):
- NFATC1 (nuclear factor of activated T cells 1)
- ALPL (alkaline phosphatase, biomineralization associated)
- MSN (moesin)
- P2RX1 (purinergic receptor P2X 1)
- CAMK2G (calcium/calmodulin dependent protein kinase II gamma)
- APP (amyloid beta precursor protein)
- MIR21 (microRNA 21)
- P2RX4 (purinergic receptor P2X 4)
- MAP3K5 (mitogen-activated protein kinase kinase kinase 5)
- MIR150 (microRNA 150)
- FCER2 (Fc epsilon receptor II)
- MIR186 (microRNA 186)
- ATP6V0A2 (ATPase H+ transporting V0 subunit a2)
- ARRB2 (arrestin beta 2)
- PANX1 (pannexin 1)
- CXCL16 (C-X-C motif chemokine ligand 16)
- PLD1 (phospholipase D1)
- P2RX7 (purinergic receptor P2X 7)
- IL1B (interleukin 1 beta)
- P2RX5 (purinergic receptor P2X 5)
- EZR (ezrin)
- MYD88 (MYD88 innate immune signal transduction adaptor)
- F3 (coagulation factor III, tissue factor)
- MAPK14 (mitogen-activated protein kinase 14)
- CTSB (cathepsin B)
- RYR2 (ryanodine receptor 2)
- TGFB1 (transforming growth factor beta 1)
- NLRP3 (NLR family pyrin domain containing 3)
- CCL20 (C-C motif chemokine ligand 20)
- RDX (radixin)
- P2RY2 (purinergic receptor P2Y2)
- IL2 (interleukin 2)
- NFKB1 (nuclear factor kappa B subunit 1)
- P2RY6 (pyrimidinergic receptor P2Y6)
- CASP1 (caspase 1)
- CAMP (cathelicidin antimicrobial peptide)
- CXCL8 (C-X-C motif chemokine ligand 8)
- PTK2 (protein tyrosine kinase 2)
- GRK3 (G protein-coupled receptor kinase 3)
- P2RY1 (purinergic receptor P2Y1)
- CCL2 (C-C motif chemokine ligand 2)
- MMP9 (matrix metallopeptidase 9)
- SELL (selectin L)
